Phenotype: small molecule transport: decreased (GlcNAc)
Species: Candida albicans SC5314
Database: Candida Genome Database phenotype annotations
Parent terms: is a small molecule transport: decreased

Genes whose perturbation gives this phenotype (1):
- NGT1 (Ngt1p): null, homozygous diploid, classical genetics PMID:17192409
